# PMC7384693 F1

Organism: Homo sapiens
Source: Enrichr library PFOCR Pathways 2023
Set type: genes read from a pathway figure of a published paper
Resource: https://pfocr.wikipathways.org/

Genes (57):
TBL1X, BTG1, KDR, ATP23, TMSB4X, NFATC1, BRCA1, H2AX, MAML2, DDIT4, HNF1A, TP53, TIMP2, PDGFC, LIF, HMOX1, ID3, PYGL, HMGB3, SLC2A1, PCNA, IL2, KDM1A, ERCC6, IP6K2,
ATF4, BIRC3, CITED2, CASP4, SP1, BIK, TRIM28, SREBF1, DNTT, MYC, AHNAK, CEBPA, GRINA, CDH10, ERG, FGF5, DNAJC6, GLS, ESR1, TRIM33, ASB9, NTHL1, E2F4, DDIT3, CBX3,
ABCC2, ASNS, FBXW7, HDAC1, WEE1, TANK, NUDT13

Study: PMC7384693
